Organism: Homo sapiens
Source: ChEA3 tissue library, cervix
Content: genes co-expressed with the factor in samples of this tissue

Co-expressed genes (300):
SAA1, SAA2, SRD5A2, NKX6-2, RP11-1223D19.2, CHST4, RP11-505K9.4, LCE3D, SPTLC1P1, BMS1P7, UGT2B7, CTD-2666L21.1, FAM90A1, FMO2, CYP4F25P, RP11-15B24.3, KRT2, AC096579.13, AC092835.2, RFLNA, BMS1P21, CSNK2A3, SYT14P1, RP11-15B24.5, UBE2Q2P16,
CSPG4P5, SAA2-SAA4, RTL1, MGAM2, RP11-166N6.3, MYCN, MUC22, PFN1P10, ADH1A, ADH1C, HMGN2P15, RP11-204M4.2, PRSS2, CTD-2285G11.1, REG3A, ACSM5P1, CCDC179, RSU1P3, PTP4A1P6, DEFB109A, ACOT6, ANTXRLP1, RP11-844P9.2, CADM3, IGKJ1,
UGT2A3, IGKJ2, MRPL42P4, ACR, FXYD6-FXYD2, NUS1P2, RP11-848P1.9, MRPL35P3, RP11-433C9.3, CLDN34, TRBV27, PGAM2, DEFB109B, ZNF727, RP11-522B15.6, PPP1R2P2, ADAD2, FXYD6, UBE2Q2P11, CA3, LDC1P, H3P4, RP11-885B4.2, TRGV1, RNF186,
RP11-65B7.2, FAM3D, SHISA6, RP11-404P21.9, ZNF705A, OR5BT1P, CEACAM20, RP11-262H14.11, SMIM10L2A, UBE2Q2P6, RP11-574E24.3, AL365273.1, RP11-481L19.3, RP11-182J1.14, PNOC, H3-7, OR52V1P, DEFB109D, AC023908.1, DLGAP2, MUCL3, AC055876.1, TSSK1B, ST3GAL1P1, RP11-113C12.4,
GUCY2C, ACSM1, AC016582.2, RP11-382B18.5, IDSP1, PAH, IGKJ4, SIGLEC6, AC004381.8, GPR79P, RP11-236F9.2, PRSS51, TMEM238L, BP-2171C21.2, CYP4F24P, GPAA1P1, INHCAP, OR2A1, MTTP, CDR1, OR7E101P, NTF3, CRNN, LINC02572, PKHD1L1,
CCDC196, AC131097.4, HCG22, PPP1R2P1, RP11-266K4.1, RP11-369J21.13, RP11-119J18.1, RP11-1036E20.7, ANKRD62P1, RP11-741G21.1, AC005779.2, RP11-73B2.6, DSG1, RP11-403I13.9, PARP4P3, RP5-937E21.8, RAB44, RP13-210D15.4, RP11-211N8.3, RP11-508N22.9, CDX1, RP11-848G14.2, RP11-206L10.8, RP11-402G3.5, PDZK1P1,
FXYD2, SFTA2, ZNF729, SPINK7, RP11-303G3.6, TDH, OR5AH1P, ACSM5, RP11-613H2.1, CFAP47, PFN1P4, KRT1, FAM238A, RP11-96C23.11, FAM90A12, GLUD1P6, RP13-33H18.1, PGBD4P3, CTD-2547E10.6, SPDYE18, OR5BK1P, AC007875.2, AC244489.1, GOLGA8M, RP11-100G15.10,
KRTDAP, ERLEC1P1, RP11-141C7.2, TRGV2, RP1-131F15.2, RP11-481L19.2, FAM187B2P, PPP1R2B, RPL23AP34, PFN1P3, AC130709.1, RP11-301M17.1, TRIM26BP, CFAP99, MYBPC1, ADAMTS19, RP11-340E6.1, RP11-343C2.7, RP11-98L12.2, NRXN1, GCSHP3, RP11-403I13.4, SIGLEC17P, XKR7, RP4-809F18.1,
RASA4DP, RP11-478C6.2, AC090958.5, TMEM191B, DPYS, ITLN2, FAM91A3P, CAPN3, GRIFIN, PRAC2, WEE2, RP13-210D15.9, THBS4, CYP2G1P, HSFY2, HMGN2P38, SNX18P26, RP11-307N16.6, RP11-81A22.5, MS4A15, MIPEPP3, FAM90A2P, AC093724.2, SCGB2A2, MUC3A,
OR5BA1P, LINC02881, RP11-119D9.4, TTC36, HNRNPA1P62, GLUD1P2, RP11-74M13.5, TEX21P, AC144568.4, TSPEAR, ADAM20P1, RPSAP41, AP002884.2, OR52H2P, RP1-172N19.1, LAMP5, GXYLT1P4, RP11-231C14.6, UBE2L4, FIGNL2, TEX26, RNY4P13, ABCB1, MBL3P, CTD-2313N18.7,
YWHAEP7, HMGN2P27, CH17-385C13.2, ACSM4, RP11-84A14.6, PDE4DIPP4, LILRP2, GLUD2, TPTE2P1, OR2A4, RP11-17M15.2, FOXS1, RP11-294C11.9, RP11-402G3.3, RP11-1223D19.1, IQUB, TAS2R12P, STAB2, RP11-672F9.1, PLAC9, TBC1D26, RP11-50E11.2, KRT18P60, RP11-690I21.3, REP15,
CTD-2104P17.1, GS1-259H13.13, RBBP4P2, RP1-37E16.12, OR6F1, RP11-467J12.4, TMEM191A, HMGN2P35, PFN1P8, IFITM4P, AC012501.3, RP11-23J9.7, ALDH3B2, CRHBP, AKAP17BP, ERICH6, RP11-123K3.4, ADGRF5, FAM86FP, ADIRF, RP11-403P17.5, SLC6A21P, TMEM61, RP11-553K23.2, RAB40AL

Transcription factor: ZFP92 (ZFP92 zinc finger protein)
